Organism: Homo sapiens
Source: DisGeNET, all sources
Class: Disease or Syndrome

Score 0.3 or more (1):
- TYR (tyrosinase)

Score below 0.1, mostly text-mined (20):
- IL18 (interleukin 18)
- LCN2 (lipocalin 2)
- ADM (adrenomedullin)
- AGT (angiotensinogen)
- BMI1 (BMI1 proto-oncogene, polycomb ring finger)
- CDKN2A (cyclin dependent kinase inhibitor 2A)
- CCR5 (C-C motif chemokine receptor 5)
- CRP (C-reactive protein)
- HIF1A (hypoxia inducible factor 1 subunit alpha)
- MUC1 (mucin 1, cell surface associated)
- NAGLU (N-acetyl-alpha-glucosaminidase)
- REN (renin)
- SCN7A (sodium voltage-gated channel alpha subunit 7)
- TBX5 (T-box transcription factor 5)
- PROM1 (prominin 1)
- PRDX3 (peroxiredoxin 3)
- NBAS (NBAS subunit of NRZ tethering complex)
- CD24 (CD24 molecule)
- COMMD3-BMI1 (COMMD3-BMI1 readthrough)
- H3P10 (H3 histone pseudogene 10)

Disease: Oculocutaneous albinism type 1A
UMLS: C4551504
